Glycosyl transferase, family 8
Homo sapiens, Harmonizome dataset InterPro Predicted Protein Domain Annotations

Link: https://www.ebi.ac.uk/interpro/entry/IPR002495
Set type: protein domain
Association: protein-protein domain associations by sequence similarity to domain signatures
Measurement: association by computational motif search

Genes (10):
- GLT8D1 (glycosyltransferase 8 domain containing 1)
- GLT8D2 (glycosyltransferase 8 domain containing 2)
- GXYLT1 (glucoside xylosyltransferase 1)
- GXYLT2 (glucoside xylosyltransferase 2)
- GYG1 (glycogenin 1)
- GYG2 (glycogenin 2)
- LARGE1 (LARGE xylosyl- and glucuronyltransferase 1)
- LARGE2 (LARGE xylosyl- and glucuronyltransferase 2)
- UGGT2 (UDP-glucose glycoprotein glucosyltransferase 2)
- XXYLT1 (xyloside xylosyltransferase 1)
